Organism: Mus musculus
Source: Alliance of Genome Resources disease annotations
Evidence codes: IEA electronic annotation

Associated genes (1):
- Ms4a1 (membrane-spanning 4-domains, subfamily A, member 1): implicated via orthology, IEA based on MS4A1 (Hsa)

Disease: common variable immunodeficiency 5
A common variable immunodeficiency that has material basis in homozygous mutation in the CD20 gene (MS4A1) on chromosome 11q13.
Identifier: DOID:0081148
Synonyms: antibody deficiency due to CD20 defect; CVID5; MS4A1-RELATED CONDITION
Parent terms: is a autosomal recessive disease; is a common variable immunodeficiency
